# bowel dysfunction

Organism: Mus musculus
Source: Alliance of Genome Resources disease annotations
Evidence codes: IEA electronic annotation

Associated genes (4):
- Kitl (kit ligand): marker via orthology, IEA based on Kitlg (Rno)
- Kit (Kit proto-oncogene receptor tyrosine kinase): marker via orthology, IEA based on Kit (Rno)
- Gdnf (glial cell line derived neurotrophic factor): marker via orthology, IEA based on Gdnf (Rno)
- Snca (synuclein, alpha): implicated via orthology, IEA based on SNCA (Hsa)

Further genes annotated to more specific terms (2):
- Med12 (mediator complex subunit 12)
- Cask (calcium/calmodulin dependent serine protein kinase)

Identifier: DOID:9779
Parent terms: is a intestinal disease
Child terms with annotated genes: Constipation (2)
